Organism: Homo sapiens
Source: Harmonizome dataset GeneRIF Biological Term Annotations
Set type: biological term
Association: gene-biological term associations from literature-supported statements describing functions of genes
Measurement: association by literature curation

Genes (7):
- FLG (filaggrin)
- FLG2 (filaggrin 2)
- HOXC13 (homeobox C13)
- MAP3K12 (mitogen-activated protein kinase kinase kinase 12)
- MAPK8 (mitogen-activated protein kinase 8)
- PSORS4 (psoriasis susceptibility 4)
- STX4 (syntaxin 4)

Set: cornification
A type of programmed cell death that occurs in the epidermis, morphologically and biochemically distinct from apoptosis. It leads to the formation of corneocytes, i.e. dead keratinocytes containing an amalgam of specific proteins (e.g., keratin, loricrin, SPR and involucrin) and lipids (e.g., fatty acids and ceramides), which are necessary for the function of the cornified skin layer (mechanical resistance, elasticity, water repellence and structural stability). (Gene Ontology, GO_0070268)
